# HARS2

Organism: Homo sapiens
Source: miEAA, miRTarBase mature

microRNAs (2):
- hsa-miR-484
- hsa-miR-16-5p
